Organism: Escherichia coli K-12
Source: Gene Ontology annotations
Aspect: molecular function
Evidence codes: IBA biological aspect of ancestor; IDA direct assay; IEA electronic annotation; IMP mutant phenotype

Genes annotated directly (2):
- mntP (Mn(2(+)) exporter): enables, IMP PMID:21908668; IBA; IEA
- mntH (Mn(2(+)):H(+) symporter): enables, IDA PMID:10844693; IMP PMID:15641799; IBA

GO term: manganese ion transmembrane transporter activity
Enables the transfer of manganese (Mn) ions from one side of a membrane to the other.
Identifier: GO:0005384
Parent terms: is a transition metal ion transmembrane transporter activity
